GO term: gamma-tubulin small complex
Species: Saccharomyces cerevisiae S288C
Database: Gene Ontology annotations
Description: A complex usually comprising two gamma-tubulin molecules and two conserved non-tubulin proteins. Some gamma-tubulin small complexes are thought to be the repeating unit making up the core of the gamma-tubulin ring complex.
Identifier: GO:0008275
Synonyms: gammaTuSC
Parent terms: is a gamma-tubulin complex
Aspect: cellular component
Evidence codes: IDA direct assay; IPI physical interaction

Genes annotated directly (3):
- SPC97 (gamma-tubulin-complex subunit SPC97): part of, IPI PMID:24161932; IDA PMID:25599398; IDA PMID:9130700; IPI with TUB4 PMID:9130700; 2 more
- SPC98 (Spc98p): part of, IPI PMID:24161932; IDA PMID:25599398; IDA PMID:9130700; IPI with SPC97 PMID:9130700; 2 more
- TUB4 (gamma-tubulin): part of, IPI PMID:24161932; IDA PMID:25599398; IDA PMID:9130700; IPI with SPC97 PMID:9130700; 2 more
